# nuclear export (GO:0051168)

Organism: Caenorhabditis elegans
Source: WormEnrichr library GO Biological Process AutoRIF Predicted zscore
Set type: genes predicted for the term from their co-expression with genes already linked to it

Genes (200):
aex-3 ceh-44 jnk-1 spc-1 M03C11.1 marc-5 unc-26 qui-1 ssl-1 jac-1 rgs-1 gpr-158 atf-7 daf-3 pis-1 mbk-2 mrck-1 ckk-1 madd-2 F21C10.3 trk-1 M02E1.1 dpy-21 hmr-1 sma-9
syd-1 pqn-87 unc-79 F33G12.6 unc-10 snx-27 nhr-20 nurf-1 smk-1 twk-2 F53C3.5 nca-2 daf-1 olrn-1 bltp-2 Y50D7A.8 T04C9.1 F46H5.4 miz-1 nhr-4 tbc-8 rbc-1 K10C3.4 cpt-1 dpy-28
ZC443.4 lgl-1 mtm-3 Y54G2A.26 rig-4 ddr-2 F26F12.3 sor-1 Y73F8A.5 magi-1 W03G11.4 rbg-1 plx-1 nsy-1 osm-3 tol-1 pde-3 M01B12.4 cbp-1 unc-70 Y97E10AR.1 wdfy-3 acr-5 daf-5 unc-16
bet-1 rpm-1 B0511.12 sipa-1 bug-1 che-3 Y43F8C.3 pqn-41 C39F7.5 ten-1 fmil-1 dop-5 nlr-1 daf-19 pmk-2 max-1 osm-1 trpp-9 set-16 mgl-3 baz-2 ogt-1 kpc-1 gei-8 epc-1
F28C1.3 lrp-2 wnk-1 mig-38 ser-3 lin-59 ptp-3 ZK1307.7 rgs-6 egl-2 mab-20 cnt-2 let-765 xpo-1 jip-1 nhl-2 nhl-3 rbf-1 F09E5.12 F10E7.9 Y39G10AR.11 unc-40 K02A6.3 sax-7 unc-33
K05F1.6 glc-3 coh-1 piki-1 unc-34 gpa-7 T28B11.1 cam-1 ipla-2 daf-4 nrx-1 zag-1 rpi-2 zoo-1 let-526 ldb-1 R04E5.8 mnk-1 sea-2 pac-1 egl-30 din-1 lst-6 unc-2 sdc-3
efn-4 cls-3 cpna-5 ZC443.3 ckr-2 toe-4 dyn-1 DH11.5 F28E10.1 anoh-2 gex-2 vps-50 mapk-15 plx-2 nhr-88 tex-2 grk-1 unc-80 rin-1 kcnl-3 unc-103 daf-8 ilcr-1 vab-1 che-12
Y106G6G.2 sup-37 K09F5.6 C29H12.6 unc-44 dgk-3 chd-7 gogo-1 lsy-12 egl-27 sulp-1 zfp-1 dip-2 unc-14 daf-2 ZK287.1 F54C8.6 mfsd-6 kvs-2 sur-2 unc-73 Y57G11C.18 cla-1 F07C6.4 lat-1
